Relations of Homo sapiens TTC34 in curated interaction databases, through Pathway Commons

TTC34 interacts with CAND1 (IntAct/BioGRID) [PMID 21145461]; PPP4C (IntAct) [PMID 17353931]; PRKN (BioGRID) [PMID 35256949].